Disease: cone-rod dystrophy 11
Species: Homo sapiens
Database: Rat Genome Database disease ontology annotations
Description: A cone-rod dystrophy that has material basis in heterozygous mutation in the RAX2 gene on chromosome 19p13.
Identifier: DOID:0111018
Synonyms: CORD11
Parent terms: is a cone-rod dystrophy; is a retinitis pigmentosa
Evidence codes: EXP inferred from experiment; IAGP association of genotype and phenotype

Genes annotated directly (1):
- RAX2 (retina and anterior neural fold homeobox 2): EXP from CTD; IAGP from ClinVar; IAGP from OMIM; 3 more
